Organism: Xenopus laevis
Source: Gene Ontology annotations
Aspect: molecular function
Evidence codes: IEA electronic annotation

Genes annotated directly: enables, IEA (6):
gck.L hkdc1.S hk1.L hk3.L hk3.S hkdc1.L

GO term: hexokinase activity
Catalysis of the reaction: ATP + D-hexose = ADP + D-hexose 6-phosphate.
Identifier: GO:0004396
Parent terms: is a phosphotransferase activity, alcohol group as acceptor; is a carbohydrate kinase activity
Child terms with annotated genes: glucokinase activity (1)
